# muscle cell development

Organism: Homo sapiens
Source: Harmonizome dataset GO Biological Process Annotations 2015
Set type: biological process

The process whose specific outcome is the progression of a muscle cell over time, from its formation to the mature structure. Muscle cell development does not include the steps involved in committing an unspecified cell to the muscle cell fate. (Gene Ontology, GO_0055001)

Genes (78):
TMTC3, TBX3, ACTA1, HOMER1, AFG3L2, MAML1, IGF1, PTCD2, MYH6, SDC1, PPP3CA, DNER, DMD, BMP10, SGCB, HDAC2, LMNA, NEXN, SMYD3, NKX2-5, DICER1, KDM1A, HEY2, STAC3, CACNA2D2,
RAMP2, WFIKKN1, CDK1, MYORG, RYR1, SMO, SGCG, SGCD, BIN3, MYH10, ADM, UCHL1, GPX1, KEL, TCAP, CAV3, SGCZ, XIRP1, MYOG, POPDC2, CACNA1S, XK, CACNB4, CCNB1, MYOD1,
MYL2, NFATC4, SLC8A1, TTN, SKI, VEGFA, WNT10B, FHL2, NOTCH1, SPEG, NKX2-6, CAV2, CXADR, FLNC, P2RX2, LEF1, HES1, POPDC1, ATG5, LRRC10, MEGF10, PITX2, MYH11, CHRNB1, ATG7,
AXIN1, NFATC3, WFIKKN2

Link: http://amigo.geneontology.org/amigo/term/GO:0055001
